Organism: Caenorhabditis elegans
Source: Gene Ontology annotations
Aspect: cellular component
Evidence codes: IBA biological aspect of ancestor; IEA electronic annotation; NAS non-traceable author statement

Genes annotated directly (2):
- panl-3 (PAN2-PAN3 deadenylation complex subunit PAN3): part of, NAS PMID:23843623; IEA; IBA
- panl-2 (PolyA-specific ribonuclease subunit panl-2): part of, NAS PMID:23843623; IBA

GO term: PAN complex
A complex that possesses poly(A)-specific ribonuclease activity; catalyzes the message-specific shortening of mRNA poly(A) tails. Contains at least two subunits, known as Pan2p and Pan3p in Saccharomyces.
Identifier: GO:0031251
Synonyms: poly(A) nuclease complex
Parent terms: is a exoribonuclease complex; part of cytoplasm
